alacrima, achalasia, and impaired intellectual development syndrome
Xenopus tropicalis, Alliance of Genome Resources disease annotations

A congenital disorder of glycosylation characterized by onset in infancy of alacrima, achalasia, and impaired intellectual development without adrenal insufficiency that has material basis in homozygous or compound heterozygous mutation in the GMPPA gene on chromosome 2q35.

Identifier: DOID:0112321
Synonyms: AAMR; ALACRIMA, ACHALASIA, AND INTELLECTUAL DISABILITY SYNDROME; alacrima, achalasia, and mental retardation syndrome; GMPPA-RELATED CONDITION
Parent terms: is a autosomal recessive disease; is a intellectual disability; is a syndrome; is a congenital disorder of glycosylation; is a Alacrima; is a Familial Esophageal Achalasia; is a Congenital Alacrima
Evidence codes: IEA electronic annotation

Associated genes (1):
- gmppa (GDP-mannose pyrophosphorylase A): implicated via orthology, IEA based on GMPPA (Hsa), Gmppa (Mmu)
